GO term: protein localization to ciliary transition zone
Species: Drosophila melanogaster
Database: Gene Ontology annotations
Description: A process in which a protein is transported to, or maintained in, a location within a ciliary transition zone.
Identifier: GO:1904491
Synonyms: protein localisation in ciliary transition zone; protein localisation to ciliary transition zone; protein localization in ciliary transition zone
Parent terms: is a protein localization to cilium
Aspect: biological process
Evidence codes: IBA biological aspect of ancestor

Genes annotated directly (1):
- Cc2d2a (Coiled-coil and C2 domain containing 2A): involved in, IBA
